# glycine encephalopathy

Organism: Drosophila melanogaster
Source: Alliance of Genome Resources disease annotations
Evidence codes: IEA electronic annotation

An amino acid metabolic disorder that involves abnormally high levels of the amino acid glycine in bodily fluids and tissues.

Associated genes (7):
- CG13793 (uncharacterized protein): implicated via orthology, IEA based on SLC6A9 (Hsa)
- CG13795 (uncharacterized protein): implicated via orthology, IEA based on Slc6a9 (Mmu)
- CG1698 (uncharacterized protein): implicated via orthology, IEA based on SLC6A9 (Hsa)
- CG3999 (uncharacterized protein): implicated, CEA (Mi{Trojan-GAL4.0}Gldc<MI14290-TG4.0>) PMID:38416643 | implicated via orthology, IEA based on GLDC (Hsa), Gldc (Mmu), gldc (Dre)
- CG6415 (uncharacterized protein): implicated via orthology, IEA based on AMT (Hsa)
- Lipt2 (Lipoyl(octanoyl) transferase 2): implicated via orthology, IEA based on LIP2 (Sce)
- ppl (pumpless): implicated via orthology, IEA based on GCV3 (Sce)

Identifier: DOID:9268
Synonyms: GCE; glycine encephalopathies; NKH; non ketotic hyperglycinemia; nonketotic hyperglycinemia; non-ketotic hyperglycinemias
Parent terms: is a autosomal recessive disease; is a Metabolic Brain Diseases, Inborn; is a amino acid metabolic disorder
Child terms with annotated genes: glycine encephalopathy 2 (1); glycine encephalopathy 1 (1)
